sucrose:proton symporter activity
Canis lupus familiaris, Gene Ontology annotations

Enables the transfer of a solute or solutes from one side of a membrane to the other according to the reaction: sucrose(out) + H+(out) = sucrose(in) + H+(in).

Identifier: GO:0008506
Synonyms: sucrose:hydrogen symporter activity
Parent terms: is a carbohydrate:proton symporter activity; is a sucrose:monoatomic cation symporter activity
Aspect: molecular function
Evidence codes: IBA biological aspect of ancestor; IEA electronic annotation

Genes annotated directly: enables, IBA; IEA (4):
- SLC45A3 (solute carrier family 45 member 3)
- SLC45A2 (solute carrier family 45 member 2)
- SLC45A4 (solute carrier family 45 member 4)
- SLC45A1 (solute carrier family 45 member 1)
